FBLN1 (Homo sapiens): relations recorded in curated interaction databases

FBLN1 interacts with ACAN (HPRD) [PMID 10400671]; ADAMTSL2 (BioGRID) [PMID 21988832]; ADAMTSL4 (BioGRID) [PMID 21988832]; AGRN (BioGRID) [PMID 29872149]; AGRP (IntAct/BioGRID) [PMID 28514442]; AK3 (IntAct/BioGRID) [PMID 32296183]; AK6 (IntAct) [PMID 21988832]; ALG10 (IntAct/BioGRID) [PMID 32296183]; APOA1 (IntAct/BioGRID) [PMID 21988832]; APP (IntAct/BioGRID/HPRD) [PMID 11238726, 22528093, 32814053]; ARMC12 (BioGRID) [PMID 30026490]; ARMS2 (IntAct) [PMID 19696174]; ATN1 (IntAct/BioGRID/HPRD) [PMID 16713569]; ATXN3 (IntAct) [PMID 32814053]; BCL2 (IntAct) [PMID 16642033]; BHLHE40 (IntAct/BioGRID) [PMID 21988832]; C1QTNF7 (BioGRID) [PMID 33961781]; CACNA1A (IntAct/BioGRID) [PMID 21078624]; CANX (BioGRID) [PMID 35271311]; CCDC89 (IntAct/BioGRID) [PMID 28514442]; CCN2 (BioGRID) [PMID 9927660]; CCN3 (BioGRID/HPRD) [PMID 9927660]; CGB3 (BioGRID) [PMID 33961781]; CGB5 (BioGRID) [PMID 33961781]; CGB8 (BioGRID) [PMID 33961781].
FBLN1 interacts with CHIC2 (IntAct/BioGRID) [PMID 32296183]; COL4A3 (HPRD) [PMID 7500359]; COLQ (IntAct/BioGRID) [PMID 28514442, 33961781]; CREB5 (IntAct/BioGRID) [PMID 32296183]; CRIPTO (IntAct/BioGRID) [PMID 21988832]; CST1 (BioGRID) [PMID 36369321]; CUL3 (BioGRID) [PMID 35563538]; CXCL5 (IntAct/BioGRID) [PMID 32296183]; DDIAS (BioGRID) [PMID 28079882]; DEFA1 (IntAct/BioGRID) [PMID 28514442, 33961781]; DEFA1B (IntAct/BioGRID) [PMID 28514442, 33961781]; DEFB125 (BioGRID) [PMID 33961781]; DKK1 (BioGRID) [PMID 26186194]; ECM1 (HPRD) [PMID 15990087]; EDC4 (BioGRID) [PMID 21988832]; EDDM3A (BioGRID) [PMID 33961781]; EFEMP1 (IntAct/BioGRID) [PMID 28514442, 33961781]; ELN (BioGRID/HPRD) [PMID 10544250]; ELSPBP1 (BioGRID) [PMID 33961781]; ETV6 (BioGRID) [PMID 32296183]; FAM20C (IntAct) [PMID 22582013]; FBLN5 (BioGRID) [PMID 33961781]; FBXO6 (BioGRID) [PMID 33961781]; FCN1 (BioGRID) [PMID 26186194]; FGB (BioGRID/HPRD) [PMID 7642629].
FBLN1 interacts with FN1 (BioGRID/HPRD) [PMID 1400330, 21988832]; FOXP1 (BioGRID) [PMID 32296183]; FXR1 (IntAct/BioGRID) [PMID 21653829]; GFI1B (IntAct/BioGRID/HPRD) [PMID 16713569]; H3C1 (IntAct/BioGRID) [PMID 29568061]; H3C10 (IntAct/BioGRID) [PMID 29568061]; H3C11 (IntAct/BioGRID) [PMID 29568061]; H3C12 (IntAct/BioGRID) [PMID 29568061]; H3C2 (IntAct/BioGRID) [PMID 29568061]; H3C3 (IntAct/BioGRID) [PMID 29568061]; H3C4 (IntAct/BioGRID) [PMID 29568061]; H3C6 (IntAct/BioGRID) [PMID 29568061]; H3C7 (IntAct/BioGRID) [PMID 29568061]; H3C8 (IntAct/BioGRID) [PMID 29568061]; HBEGF (HPRD) [PMID 11846885]; HOXA1 (IntAct/BioGRID) [PMID 21653829, 32296183]; HPN (BioGRID) [PMID 33961781]; HSPG2 (HPRD) [PMID 7500359]; HTRA1 (IntAct) [PMID 21622153]; IFI30 (BioGRID) [PMID 26186194]; IGFL1 (BioGRID) [PMID 33961781]; IGFL3 (BioGRID) [PMID 33961781]; IRF9 (IntAct/BioGRID) [PMID 28514442, 33961781]; ITGB1 (HPRD) [PMID 2527614]; KCTD9 (BioGRID) [PMID 26186194].
FBLN1 interacts with KRTAP11-1 (IntAct/BioGRID) [PMID 32296183]; KRTAP19-2 (IntAct/BioGRID) [PMID 32296183]; LCE1A (IntAct/BioGRID) [PMID 32296183]; LCE1B (IntAct/BioGRID) [PMID 32296183]; LCE1C (IntAct/BioGRID) [PMID 32296183]; LCE1F (IntAct/BioGRID) [PMID 32296183]; LCE3A (IntAct/BioGRID) [PMID 32296183]; LCE5A (IntAct/BioGRID) [PMID 32296183]; LDLRAD1 (BioGRID) [PMID 33961781]; LGALS9 (IntAct/BioGRID) [PMID 26186194, 28514442, 33961781]; LINGO1 (IntAct/BioGRID) [PMID 32296183]; LMNTD2 (IntAct/BioGRID) [PMID 32296183]; LTBP4 (BioGRID) [PMID 21988832]; LY86 (BioGRID) [PMID 33961781]; LYPD6B (BioGRID) [PMID 33961781]; MCPH1 (BioGRID) [PMID 29150431]; MEOX2 (BioGRID) [PMID 32296183]; MFAP5 (BioGRID/HPRD) [PMID 12122015, 33961781]; MID1IP1 (BioGRID) [PMID 33961781]; MOB4 (IntAct) [PMID 16169070]; MPG (IntAct/BioGRID) [PMID 17353931]; MRPL12 (IntAct/BioGRID) [PMID 32296183]; NEDD1 (BioGRID) [PMID 21988832]; NELL1 (IntAct/BioGRID) [PMID 28514442, 33961781]; NID1 (BioGRID/HPRD) [PMID 7500359, 8354280, 9278415, 9299350].
FBLN1 interacts with NLGN3 (IntAct/BioGRID) [PMID 25464930]; NOTCH2 (BioGRID) [PMID 33961781]; NOTCH3 (BioGRID) [PMID 21988832]; NUDCD1 (IntAct) [PMID 29021621]; NUFIP2 (IntAct/BioGRID) [PMID 21653829]; OCLN (IntAct/BioGRID) [PMID 28514442, 33961781]; PAK5 (IntAct/BioGRID) [PMID 28514442, 33961781]; PAX5 (IntAct/BioGRID) [PMID 32296183]; PLA2G10 (IntAct/BioGRID) [PMID 28514442, 33961781]; PLSCR1 (BioGRID) [PMID 21988832]; PLSCR4 (IntAct/BioGRID) [PMID 26186194, 28514442, 33961781]; PPARA (BioGRID) [PMID 32296183]; PRNP (IntAct/BioGRID) [PMID 29791485]; PSG1 (BioGRID) [PMID 26186194]; PSG3 (BioGRID) [PMID 26186194]; PSMA1 (IntAct/BioGRID) [PMID 29568061]; PTPRK (IntAct/BioGRID) [PMID 26186194, 28514442, 33961781]; PXN (IntAct) [PMID 12200142]; SFRP4 (BioGRID) [PMID 26186194]; SKIL (IntAct/BioGRID/HPRD) [PMID 15231748]; SLC25A13 (HPRD) [PMID 16169070]; SLC66A2 (IntAct/BioGRID) [PMID 32296183]; SLURP1 (BioGRID) [PMID 33961781]; SMAD3 (IntAct/BioGRID) [PMID 21988832]; SMAD4 (IntAct/BioGRID/HPRD) [PMID 15231748].
FBLN1 interacts with SPRY1 (IntAct/BioGRID) [PMID 32296183]; ST14 (BioGRID) [PMID 33961781]; TAF9 (BioGRID) [PMID 21988832]; TAFA3 (IntAct/BioGRID) [PMID 28514442, 33961781]; TANK (IntAct/BioGRID) [PMID 21988832]; TCF7L2 (BioGRID) [PMID 21988832]; TFAP2A (IntAct) [PMID 24835590]; TFAP2C (IntAct) [PMID 24835590]; TGOLN2 (BioGRID) [PMID 35696571]; TRIM25 (BioGRID) [PMID 29117863]; TRIM42 (IntAct/BioGRID) [PMID 32296183]; TUBB4B (IntAct/BioGRID) [PMID 20360068]; TYW3 (IntAct/BioGRID) [PMID 28514442, 33961781]; UBE3A (IntAct) [PMID 12200142]; UNKL (IntAct/BioGRID) [PMID 32296183]; VCAN (HPRD) [PMID 10400671]; WNT4 (BioGRID) [PMID 26186194]; WNT7A (IntAct/BioGRID) [PMID 28514442, 33961781]; YWHAQ (IntAct/BioGRID) [PMID 21988832]; ZFP41 (IntAct/BioGRID) [PMID 26186194, 28514442, 33961781]; ZNF444 (BioGRID) [PMID 33961781]; ZNF517 (IntAct/BioGRID) [PMID 28514442, 33961781]; ZNF521 (BioGRID) [PMID 32296183]; ZNF707 (BioGRID) [PMID 33961781]; ZNF764 (BioGRID) [PMID 33961781].